Organism: Homo sapiens
Source: miEAA, miRTarBase mature

microRNAs (103):
hsa-miR-34a-5p, hsa-miR-527, hsa-miR-320b, hsa-miR-30b-3p, hsa-miR-151a-3p, hsa-miR-6890-5p, hsa-miR-373-3p, hsa-miR-6818-5p, hsa-miR-520b-3p, hsa-miR-296-3p, hsa-miR-19a-3p, hsa-miR-92a-1-5p, hsa-miR-520e-3p, hsa-miR-3165, hsa-miR-3689c, hsa-miR-2053, hsa-miR-4456, hsa-miR-423-3p, hsa-miR-2110, hsa-miR-519a-3p, hsa-miR-138-5p, hsa-miR-134-3p, hsa-miR-3163, hsa-miR-8059, hsa-miR-765,
hsa-miR-4471, hsa-miR-302a-3p, hsa-miR-100-3p, hsa-miR-191-5p, hsa-miR-4778-5p, hsa-miR-320a-3p, hsa-miR-4713-5p, hsa-let-7a-5p, hsa-miR-143-5p, hsa-miR-671-5p, hsa-miR-486-3p, hsa-miR-130b-3p, hsa-miR-23b-3p, hsa-miR-302b-3p, hsa-miR-6081, hsa-miR-6880-5p, hsa-miR-548at-5p, hsa-miR-1909-3p, hsa-miR-6780a-5p, hsa-miR-1207-5p, hsa-miR-7154-3p, hsa-miR-4507, hsa-miR-4763-3p, hsa-miR-3940-5p, hsa-miR-3689a-3p,
hsa-miR-8071, hsa-miR-4320, hsa-miR-519b-3p, hsa-miR-3689b-3p, hsa-miR-6894-5p, hsa-miR-3115, hsa-miR-7847-3p, hsa-miR-8068, hsa-miR-520a-3p, hsa-miR-106b-3p, hsa-miR-6722-3p, hsa-miR-6510-5p, hsa-let-7f-5p, hsa-let-7e-5p, hsa-miR-877-5p, hsa-miR-1229-3p, hsa-miR-4668-3p, hsa-miR-518a-5p, hsa-miR-372-3p, hsa-miR-519c-3p, hsa-miR-3675-5p, hsa-miR-147a, hsa-miR-423-5p, hsa-miR-6867-3p, hsa-miR-7114-5p,
hsa-miR-1273h-5p, hsa-miR-4259, hsa-miR-520d-3p, hsa-let-7b-5p, hsa-miR-766-5p, hsa-miR-5580-3p, hsa-miR-6779-5p, hsa-miR-19b-3p, hsa-miR-96-3p, hsa-miR-629-3p, hsa-miR-302e, hsa-miR-4693-3p, hsa-miR-520c-3p, hsa-miR-302d-3p, hsa-miR-4450, hsa-miR-887-5p, hsa-miR-5192, hsa-miR-6823-5p, hsa-miR-4779, hsa-miR-302c-3p, hsa-miR-6839-3p, hsa-miR-4425, hsa-miR-581, hsa-miR-93-3p, hsa-miR-5586-3p,
hsa-miR-23a-3p, hsa-miR-193b-3p, hsa-miR-18a-3p

microRNA set: HNRNPUL1
